Organism: Homo sapiens
Source: Orphanet rare diseases and associated genes

Associated genes (5):
- SMAD6 (SMAD family member 6): disease-causing germline mutation(s), PMID:22275001
- NKX2-5 (NK2 homeobox 5): disease-causing germline mutation(s) (loss of function), PMID:25438918
- GATA5 (GATA binding protein 5): disease-causing germline mutation(s) (loss of function), PMID:24638895
- NOTCH1 (notch receptor 1): disease-causing germline mutation(s), PMID:16025100
- ROBO4 (roundabout guidance receptor 4): disease-causing germline mutation(s), PMID:30455415

Disease: Familial bicuspid aortic valve
Familial bicuspid aortic valve is a rare, genetic, aortic malformation defined as a presence of abnormal two-leaflet aortic valve in at least 2 first-degree relatives. It is frequently asymptomatic or may be associated with progressive aortic valve disease (aortic regurgitation and/or aortic stenosis, typically due to valve calcification) and a concomitant aortopathy (i.e. aortic dilation, aortic aneurysm and/or dissection).
Identifier: ORPHA:402075
Parent terms: is a Aortic malformation; is a Genetic cardiac anomaly; is a Rare disease with thoracic aortic aneurysm and aortic dissection
